# secondary alcohol biosynthetic process

Organism: Homo sapiens
Source: Gene Ontology annotations
Aspect: biological process
Evidence codes: IEA electronic annotation

The chemical reactions and pathways resulting in the formation of secondary alcohol.

Genes annotated directly: involved in, IEA (4):
- FDPS (farnesyl diphosphate synthase)
- LSS (lanosterol synthase)
- PMVK (phosphomevalonate kinase)
- NSDHL (NAD(P) dependent 3-beta-hydroxysteroid dehydrogenase NSDHL)

Further genes annotated to more specific terms (26):
- ARV1 (ARV1 fatty acid homeostasis modulator)
- CES1 (carboxylesterase 1)
- DHCR7 (7-dehydrocholesterol reductase)
- CH25H (cholesterol 25-hydroxylase)
- CYP51A1 (cytochrome P450 family 51 subfamily A member 1)
- SC5D (sterol-C5-desaturase)
- FDFT1 (farnesyl-diphosphate farnesyltransferase 1)
- SQLE (squalene epoxidase)
- TM7SF2 (transmembrane 7 superfamily member 2)
- HSD17B7 (hydroxysteroid 17-beta dehydrogenase 7)
- INSIG1 (insulin induced gene 1)
- MVK (mevalonate kinase)
- INSIG2 (insulin induced gene 2)
- ACLY (ATP citrate lyase)
- G6PD (glucose-6-phosphate dehydrogenase)
- HMGCS1 (3-hydroxy-3-methylglutaryl-CoA synthase 1)
- MSMO1 (methylsterol monooxygenase 1)
- LBR (lamin B receptor)
- MVD (mevalonate diphosphate decarboxylase)
- NPC1L1 (NPC1 like intracellular cholesterol transporter 1)
- HMGCR (3-hydroxy-3-methylglutaryl-CoA reductase)
- IDI1 (isopentenyl-diphosphate delta isomerase 1)
- EBP (EBP cholestenol delta-isomerase)
- ACAA2 (acetyl-CoA acyltransferase 2)
- DHCR24 (24-dehydrocholesterol reductase)
- PLPP6 (phospholipid phosphatase 6)

Identifier: GO:1902653
Synonyms: secondary alcohol anabolism; secondary alcohol biosynthesis; secondary alcohol formation; secondary alcohol synthesis
Parent terms: is a alcohol biosynthetic process; is a secondary alcohol metabolic process
Child terms with annotated genes: cholesterol biosynthetic process (29); zymosterol biosynthetic process (16)
